Curated Gene Ontology annotations of one organism
Evidence codes: IPI physical interaction

protein binding (molecular function, GO:0005515)
- E6 (Protein E6): enables, IPI with UniProtKB:Q12959 PMID:24550280

Organism: Human papillomavirus type 70
